Set: Medulla
Species: Mus musculus
Database: Enrichr library Allen Brain Atlas
Set type: genes expressed above or below the brain average in a brain structure
Resource: http://www.brain-map.org/

Up-regulated or higher (301):
Aanat, Abca7, Abtb2, Adam19, Adamts10, Adamts3, Agpat3, Aif1, Ak8, Angptl6, Ankrd35, Ankrd55, Ano2, Anxa2, Anxa4, Apln, Aqp9, Ar, Armcx5, Asah2, Asb14, Asb17, Aspg, Atic, Baz2b,
Best2, Bpifc, Brs3, C12ORF65, C2cd2, C5ar1, C5ORF47, C7ORF31, C9ORF173, Calcb, Capn1, Casp8ap2, Cast, Ccdc34, Ccdc68, Cd151, Chrnb1, Clec11a, Cln8, Cndp1, Cnot6, Col14a1, Cops9, Cpt1a, Cpvl,
Creb3l1, CST9L, Cyp2r1, Dctd, Dcun1d4, Ddt, Dmp1, Dnai7, Dnajb7, Dpysl4, Dtd1, Dusp28, E2f2, Efhd1, Eif1b, Eif5a2, Elf4, Emx1, Engase, Eps8l1, ERVFRD-1, Esyt1, Etv3, Evpl, Exog,
F11, Fam170a, Fam170b, Fbln7, Fbxo17, Fbxo40, Fermt3, Fgfr4, Fnta, Folr1, Folr2, Foxl1, Frs3, Fstl1, Galnt12, Gba1, Gbx2, Gcnt3, Gcsh, Gem, Gfus, Ghrh, Gja8, Gjd2, Gjd4,
Glra1, Glra4, Glud1, Gp2, Gpha2, Gpr157, Gpr183, Gpr75, Gpr82, Gpx2, Gpx7, Grb7, Grin3b, Gsdmd, Gtf3a, H1f8, H3c8, Hal, Hand1, Hars1, Hars2, Hcrtr2, Hibch, Hmx1, Hoxa2,
Hoxb5, Hoxc4, Hoxd10, Hspb1, Il12rb1, Il4ra, Il7, Ildr1, Ing1, Ino80d, Irak1bp1, Itga3, Itgax, Itpr3, Jkamp, Kcna7, Kcnj13, Kcnj14, Kcnk18, Kcp, KIAA1919, Klf1, Klhl15, Klhl24, Klhl8,
Ldlr, Lgals1, Lhx5, Lims1, Lipe, Lipt2, Lrrc27, Lrrc34, Lrriq4, Ly75, Lyzl6, Mbnl1, Med8, Mgmt, Mlxipl, Mmel1, Mpz, Mrap2, Mrpl10, Mrpl19, Msgn1, Msh6, Msto1, Mtap, Myl12b,
Myo1a, Ncoa4, Nrf1, Nfe2l2, Nfkbie, Nkrf, Nod1, Nod2, Nodal, Myc, Nox1, Nr2f6, Oaz2, Ociad1, Olig3, Or10j5, Or13a1, Or13g1, Or2t6, Osbpl7, P2rx6, P2ry14, Palb2, Pam16, Parp16,
Pax7, Pax8, Pcdhb2, Pcdhga2, Pcnx3, Pdlim2, Pex14, Phox2b, Pigo, Pigx, Pikfyve, Pkd1l3, Plcd4, Plxna3, Polm, Pou4f1, Pou4f3, Pphln1, Prkaa1, Prrx2, Psma8, Ptger4, Ptpn18, Ptpn7, Rab32,
Rarres1, Rbmx2, Rims4, Rassf4, Rpp14, S1pr3, Sack1e, Saxo6, Scaper, Scn9a, Sdr16c5, Sema5b, Septin1, SERPINA3, Setbp1, Sgpp1, Siah3, Sit1, Slc11a2, Slc18a3, Slc22a15, Slc24a5, Slc25a31, Slc27a2, Slc4a8,
Slc6a16, Slco1c1, Slurp1, Snx22, Sostdc1, Sox9, Spint4, St8sia4, Stil, Stk32a, Sv2c, Sycp3, Sync, Taf13, Taf1d, Taf5, Tas1r3, TAS2R1, Tbx15, Tbx21, Tc2n, Tent5d, Thtpa, Tigd4, Timm17a,
Tlr7, Tmc4, Tmem160, Tmprss5, Tnfrsf1a, Top2a, Trim72, Tsc22d4, Ttbk2, Ttc34, Tubb1, Unc93a, Urb2, Wdr81, Wnt10b, Wnt2b, Wnt8b, Xpnpep2, Zc3h12c, Zfp341, Zfp511, Zfp618, Zkscan2, ZNF208, ZNF408,
ZNF559-ZNF177

Down-regulated or lower (300):
METTL2A, Gabra1, Fbxo25, C4ORF29, Dcaf12l2, Dlk2, Pmm2, Pnma2, Herc1, Oxct1, Phf14, Madd, Chd3, Kctd11, Mbd6, Nlgn3, Hnrnpd, Ypel2, Fos, Gabrb2, Cpne5, Ptprn2, Rbm14, Dolpp1, Mlf2,
Cpne7, E2f1, Rps3, Actg1, Lratd1, Rhbdl1, Katnal1, Dlg4, Pcmtd2, Mark3, Usp4, Adgrl3, Ssbp4, Dapk1, Mansc1, Syngap1, Itm2c, St6galnac5, Nherf1, Mri1, Fxn, Slc24a3, Astn1, Ccnk, Atxn7l1,
Tub, Selenow, Gps1, Iffo2, Elmo2, Lhx9, Fxr2, Gas7, Tafa3, Ppic, Csf1r, Tmc8, Clip2, Parp8, Hspa2, Kri1, C6ORF62, Pea15a, Rps15, Anks1b, Pdzd11, Sar1a, Nrxn1, Rims3, Cpsf7,
Bex1, Nedd4l, Pim1, Rbm34, Ereg, Rpl11, Bcap29, Gga1, Gria2, Tef, Cul4b, Sirpa, Tollip, Kansl1, Snrnp70, Ahsa1, Rasal1, Usp30, Barhl2, Enox1, Drd1, Mat2a, Pkm, Kcnf1, Top2b,
Slc2a13, Zfp207, Snx15, Senp6, Pten, Pcbp4, Dis3l2, Slc6a1, Ctnnb1, Pou5f2, Plk2, Rnasek, Syt1, Senp3, Oaf, Pank1, Dgkg, Chd5, Optc, Ppp6r2, Mast3, Gpr17, Cox7a2, Acox1, Slc16a13,
Tmem132a, Hnrnpu, Rapgefl1, Il10rb, Igfbpl1, Tnrc6b, Cryzl1, Rgma, Kalrn, Trafd1, Ldb1, Srpx2, Grik5, Gpr146, Cyp46a1, Pa2g4, Cnpy4, Dpf1, Ddx17, Cdh11, Nsf, Gria1, Vmac, Cog2, Rtn1,
Cilk1, Grm7, Krabd3, Cyc1, Mcfd2, Deaf1, Nell2, Flot1, Matr3, Med29, Rarg, Atg13, Neu3, Unc13b, Wdr26, Ctxn1, Flcn, Psmd3, Csmd1, Rab24, Mid1, Mpp2, Slc35a1, Prrc2a, Igsf8,
Psap, Sdc3, Retreg2, Anapc16, Edc4, Gap43, Pprc1, Slc13a5, Lrrn3, Setd3, Camk2b, Rnf180, Stard7, Dhx30, Apip, Sdccag8, Slc6a7, P3h3, Tspyl1, Hdac2, Luc7l3, Trank1, Ncoa3, Macroh2a1, Rflnb,
Rac1, Pcdh1, Rnase13, Itm2b, ZNF644, Nr2f1, Dnajc4, Ncald, Prr14, Zmynd11, Man1a2, Grk3, Efna1, Hpcal4, Sergef, Fyn, Nnat, Ap3m2, Tsnax, Slc25a23, Tusc3, Ssr3, Ntrk2, Nucks1, Ube2h,
Ubp1, Cntn3, Epha4, Pigyl, Snd1, Eef1b2, Ift38, E2f3, Vps33a, Rtl6, Egr1, Fbh1, Tpm3, Nedd8, Ldha, Cnot10, Eef1g, C12ORF10, Nktr, Alas1, Hsbp1, Cxadr, Phc1, Rnf122, Lrrtm1,
Cdk17, Slc17a9, Nxph3, C1qc, Pdzd4, Fkbp1a, Mlph, Ilk, Esco1, Rpn2, Agap2, C7ORF43, Myt1l, Kcnj9, Malt1, Armc5, Ctsa, Jph4, Fgf14, Sfi1, Tmbim6, Rnf114, Tmeff2, Bex4, Shisa7,
Spcs1, Bbs9, Pcdh18, Celf2, Hnrnpl, Ctdspl2, Pcdhga12, Sdhc, Vti1b, Ndel1, Mprip, Clstn3, Cdk7, Pes1, Grik2, Sh2d5, Anks4b, Rbm5, Grin2b, Api5, Cbx7, Chrm1, Ca4, Ssh3, Slf2
